Organism: Homo sapiens
Source: miEAA, miRPathDB GO Molecular function mature

microRNAs (3):
- hsa-miR-155-5p
- hsa-miR-3146
- hsa-miR-1307-3p

microRNA set: exoribonuclease activity
